neurodegenerative syndrome due to cerebral folate transport deficiency
Homo sapiens, GenCC gene-disease validity submissions

Identifier: MONDO:0013110

Genes (1):
- FOLR1 (folate receptor alpha): definitive (autosomal recessive, ClinGen) PMID:19732866 PMID:20857335; strong (autosomal recessive, Labcorp Genetics (formerly Invitae)) PMID:19732866 PMID:22586289; definitive (autosomal recessive, Laboratory for Molecular Medicine); supportive (autosomal recessive, Orphanet) PMID:19732866; 2 more
